TSACC (Homo sapiens): relations recorded in MSigDB transcription factor motif sets

TSACC has its expression controlled by HSF1; HSF2; NRF1; PAX2; SP1; YY1.